Organism: Drosophila melanogaster
Source: FlyBase phenotype annotations (phenotypic class, or the anatomical structure affected) (part 2 of 2)
Further genes annotated only to more specific terms: 754

Genes whose perturbation gives this phenotype, continued:
- Dhc64C: Dhc64C<S3372C> (maternal effect) PMID:38949648; Dhc64C<6-8> (blastoderm stage, maternal effect) PMID:10444068; Dhc64C<6-6> (blastoderm stage, maternal effect) PMID:10444068
- nanos: nanos<TCE.IIIA.Tloop> (anterior) PMID:10882131; nanos<bcd.3UTR> (ectopic, posterior) PMID:8087852; nanos<nanos.+2'D-3X.Tag:HA> (anterior) PMID:11152641; 12 more
- Pvr: Pvr<5363> PMID:23737520
- SRPK: SRPK<PL63> (embryonic stage 4) PMID:1905300
- Rap1: Rap1<CD5> (dorsal closure stage) PMID:14504224; Rap1<CD3> (dorsal closure stage, germline clone, maternal effect) PMID:9927420; Rap1<CD3> (gastrula stage, germline clone, maternal effect) PMID:9927420
- pyd: pyd<ex147> (dorsal closure stage) PMID:21508316; pyd<ex180> (dorsal closure stage) PMID:21508316; pyd<B12> (dorsal closure stage) PMID:21508316
- mat(2)cell-F: mat(2)cell-F<1> (embryonic stage 5, maternal effect) PMID:2492966
- sro: sro<1> (dorsal closure stage) PMID:10976044
- gl(1)170-20: gl(1)170-20<X-170-20> (germline clone, maternal effect)
- ftz-f1: ftz-f1<209> PMID:11520662; ftz-f1<209> PMID:11157757
- ksr: ksr<3R-148-40> (germline clone, maternal effect)
- Sce: Sce<1> (embryonic stage 14, rescuable maternal effect) PMID:15147763
- gl(2L)50-27: gl(2L)50-27<2L-50-27> (germline clone, maternal effect, posterior); gl(2L)50-27<2L-50-27> (germline clone, maternal effect, posterior) PMID:15166158
- cta: cta<Germ.Q303R> (lateral) PMID:9435280; cta<5> (extended germ band stage, maternal effect) PMID:2492966; cta<2> (extended germ band stage, maternal effect) PMID:2492966; 5 more
- bek: bek<1> (embryonic stage 5, germline clone, maternal effect) PMID:15454535
- tor: tor<RX> (posterior) PMID:9428424; tor<3> (posterior) PMID:10089881; tor<13D> PMID:28166211; 15 more
- Fmr1 (Fragile X messenger ribonucleoprotein 1): Fmr1<3> (embryonic cycle 13) PMID:17110444
- capu: capu<HK3> (maternal effect) PMID:2514120; capu<2L-281-6> (germline clone, maternal effect, posterior); capu<2L-7-13> (germline clone, maternal effect, posterior); 7 more
- tkv: tkv<7> (dorsal closure stage) PMID:10085257; tkv<7> (dorsal closure stage) PMID:18816840; tkv<8> (embryonic stage 14) PMID:17034783; 2 more
- lin-52: lin-52<93> (germline clone, maternal effect) PMID:22688510
- how: how<T90> (dorsal closure stage) PMID:9755209; how<T1> (dorsal closure stage) PMID:9755209
- dap: dap<04454> PMID:8980230
- rpr: rpr<hs.PW> PMID:10655220
- ed: ed<unspecified> (embryonic stage 14, germline clone) PMID:20730906; ed<F72> (dorsal closure stage) PMID:16854971; ed<lF20> (dorsal closure stage) PMID:16854971
- mat(2)cell-C: mat(2)cell-C<1> (embryonic stage 5, maternal effect) PMID:2492966
- mat(3)3: mat(3)3<1> (dorsal, embryonic stage 5, posterior, heat sensitive) PMID:805069; mat(3)3<1> (embryonic stage 5, heat sensitive) PMID:805069
- tak: tak<V42> (dorsal closure stage) PMID:9755209; tak<V27> (dorsal closure stage) PMID:9755209
- ush: ush<2> (dorsal closure stage) PMID:8625823
- fu (fused): fu<1> (germline clone) PMID:2499512; fu<10C> (blastoderm stage, maternal effect) PMID:3928800; fu<37> (germline clone) PMID:3803719; 2 more
- Drp1: Drp1<D46> (dorsal closure stage) PMID:8001779
- Pi3K92E: Pi3K92E<A> (dorsal closure stage) PMID:23318638
- CycB: CycB<+t10> (embryonic cycle 14, maternal effect) PMID:15772129; CycB<unspecified> (embryonic cycle 7, maternal effect) PMID:14681192; CycB<+t10> (embryonic cycle 8, maternal effect) PMID:14681192; 11 more
- Fs(2)D10: Fs(2)D10<1>
- Exo84: Exo84<Z4840> (embryonic stage 16) PMID:19567473
- sic: sic<unspecified> (maternal effect); sic<1> (embryonic stage 4, maternal effect, cold sensitive)
- cact: cact<unspecified> (ventral) PMID:11532914; cact<unspecified> (dorsal) PMID:11532914; cact<Δ144.αTub67C.lacZ> (ventral) PMID:11532919; 7 more
- yrt (yurt): yrt<unspecified> (dorsal, posterior)
- Gprk2 (G protein-coupled receptor kinase 2): Gprk2<06936> (embryonic stage 6) PMID:24026125; Gprk2<06936> (gastrula stage) PMID:24026125
- Dl-l: Dl-l<unspecified> PMID:9435287
- mys: mys<unspecified> (dorsal closure stage) PMID:12574496; mys<xR04> (extended germ band stage, germline clone) PMID:7750648; mys<6> (dorsal closure stage, germline clone) PMID:2499512; 2 more
- spz: spz<unspecified> (ventral); spz<uc> (maternal effect) PMID:37319131
- sna: sna<1> (gastrula stage) PMID:9367424; sna<unspecified> (ventral); sna<12> (gastrula stage) PMID:9367424; 4 more
- Pabp2: Pabp2<6> (maternal effect) PMID:16198293; Pabp2<EP2264> (germline clone, maternal effect) PMID:16198293
- tll: tll<unspecified> (gap) PMID:9435287
- Diap1: Diap1<109.07> PMID:9435287; Diap1<109.07> PMID:10655220; Diap1<11-3e> PMID:10675328; 6 more
- sdt: sdt<P10> PMID:11740560; sdt<XP> (germline clone) PMID:11740559
- cic: cic<ΔC2.Tag:HA> PMID:17255944; cic<08482>; cic<08482> PMID:7555728
- gl(2R)2-11: gl(2R)2-11<2R-2-11> (germline clone, maternal effect, posterior); gl(2R)2-11<2R-2-11> (germline clone, maternal effect, posterior) PMID:15166158
- tral: tral<d09277> (embryonic cycle 13) PMID:17110444; tral<e03082> (embryonic cycle 13) PMID:17110444
- Akt: Akt<1> PMID:10962553
- Cap-G: Cap-G<64>; Cap-G<6>
- mof: mof<2> (germline clone, male limited, maternal effect) PMID:30530664
- mat(2)cell-I: mat(2)cell-I<1> (embryonic stage 5) PMID:2492966
- sgg: sgg<M1-1> (embryonic stage 4, germline clone) PMID:11584277
- sgl: sgl<08310> (germline clone) PMID:9342049
- eve: eve<1> PMID:11245576; eve<hs.PS> (heat sensitive) PMID:11245576
- abs: abs<14B> (embryonic stage 5, ventral, heat sensitive) PMID:10607561
- retn: retn<2> (extended germ band stage, germline clone) PMID:10477301; retn<1> (extended germ band stage, germline clone) PMID:10477301; retn<1> (embryonic stage 4, germline clone) PMID:10477301; 3 more
- shot: shot<V168> (dorsal closure stage) PMID:9832555; shot<k03405> (dorsal closure stage) PMID:9832555; shot<k03010> (dorsal closure stage) PMID:9832555
- Abl: Abl<4> PMID:33627133; Abl<unspecified> (dorsal closure stage) PMID:11756472; Abl<4> (dorsal closure stage) PMID:11756472
- put: put<135> (anterior, dorsal)
- smog: pog<1> (embryonic stage 8) PMID:19823683
- fs(2)al: fs(2)al<2> (maternal effect) PMID:8984096; fs(2)al<6> (maternal effect) PMID:8984096; fs(2)al<5> (maternal effect) PMID:8984096; 3 more
- Egfr: Egfr<f1> PMID:10570464; Egfr<t1> PMID:7926754; Egfr<t1> PMID:10215623; 2 more
- Marf1: Marf1<KO321> (maternal effect) PMID:32243476
- Syx1A: Syx1A<L266> (germline clone) PMID:9265652
- Chi: Chi<g96.1> PMID:10688916; Chi<e5.5> (germline clone) PMID:9334334
- cora: cora<5> (dorsal closure stage) PMID:11560899
- shd: shd<unspecified> (dorsal closure stage) PMID:12676319; shd<2> (dorsal closure stage) PMID:20093179; shd<2> (embryonic stage 14) PMID:20093179
- trk: trk<4> (extended germ band stage, maternal effect) PMID:2492966; trk<2L-336-10> (germline clone, maternal effect); trk<1> (extended germ band stage, maternal effect) PMID:2492966; 8 more
- alphaTub67C: αTub67C<Tom-3a> (maternal effect) PMID:9490633; αTub67C<RP1.1> PMID:9490633; αTub67C<RP3.1> PMID:9490633; 2 more
- Pkn: Pkn<06736> (dorsal closure stage) PMID:10323867; Pkn<06736> (dorsal closure stage, germline clone) PMID:10323867
- Fs(3)Lev (Female sterile (3) Levente): Fs(3)Lev<1> (cleavage stage, maternal effect) PMID:2499514
- stg: stg<2> PMID:2199063; stg<2> PMID:12756185
- ftz: ftz<1> PMID:11245576; ftz<hs.PS> PMID:11566109; ftz<11> (dorsal closure stage) PMID:6421639; 4 more
- mat(2)cell-D: mat(2)cell-D<1> (embryonic stage 5, maternal effect) PMID:2492966
- pum: pum<680> (dorsal closure stage) PMID:12015297; pum<3R-38-27> (germline clone, maternal effect, posterior); pum<3R-14-6B> (germline clone, maternal effect, posterior); 1 more
- baz: baz<FA50> PMID:20833361; baz<GD21> PMID:20833361; baz<4> (dorsal); 2 more
- rdx: rdx<6> (germline clone) PMID:16651542
- hep: hep<H6> (dorsal closure stage, germline clone) PMID:10364162; hep<r75> (dorsal closure stage) PMID:11102803; hep<1> (dorsal closure stage) PMID:11102803; 2 more
- Dsor1: Dsor1<F72S> PMID:36706752
- shi (shibire): shi<1> (embryonic stage 4) PMID:14588240; shi<1> (heat sensitive) PMID:23921440
- Papss (PAPS synthetase): Papss<2> PMID:40985336
- HDAC1: HDAC1<04556> (germline clone) PMID:10485845
- gl(1)145-32: gl(1)145-32<X-145-32> (germline clone, maternal effect); gl(1)145-32<X-197-36> (germline clone, maternal effect)
- srp: srp<2> (dorsal closure stage) PMID:11274409; srp<HO1> (dorsal closure stage) PMID:8625823; srp<unspecified>
- ripp: ripp<unspecified> (dorsal closure stage) PMID:12676319
- cno: cno<R2> PMID:37535684; cno<R25> PMID:37535684; cno<2> PMID:37535684; 23 more
- qrt: qrt<26>
- LanA (Laminin A): LanA<9-32> PMID:12629042
- Su(var)3-9: Su(var)3-9<ptn> (embryonic stage 4, maternal effect) PMID:11238407
- Gug: Gug<1757> (germline clone, maternal effect) PMID:15454535
- BubR1: BubR1<AAN> PMID:32579921
- gl(2L)137-8: gl(2L)137-8<2L-137-8> (germline clone, maternal effect, posterior); gl(2L)137-8<2L-137-8> (germline clone, maternal effect, posterior) PMID:15166158
- par-1: par-1<k06323> (posterior) PMID:10878812
- spg: spg<unspecified> (blastoderm stage, maternal effect) PMID:805069; spg<unspecified> (blastoderm stage, maternal effect) PMID:28305343; spg<unspecified> (embryonic stage 4, maternal effect) PMID:805069
- Fs(3)Kar (Female sterile (3) Kartal): Fs(3)Kar<1> (cleavage stage, maternal effect) PMID:2499514
- raw (raw): raw<k16002> (dorsal closure stage) PMID:10518507; raw<06825> (dorsal closure stage) PMID:10518507; raw<k03514> (dorsal closure stage) PMID:10518507; 7 more
- rtv: rtv<11>
- p130CAS: p130CAS<1> (dorsal closure stage) PMID:20808771
- frh: frh<6> (embryonic stage 5) PMID:2492966; frh<3> (embryonic stage 5) PMID:2492966; frh<4> (embryonic stage 5) PMID:2492966
- l(1)PB8P: l(1)PB8P<1> (germline clone) PMID:2499512
- Trl: Trl<R85> (anterior) PMID:15063171
- kni: kni<unspecified> (gap) PMID:9435287
- Bin1: Bin1<R7-18>
- l(1)8PP9: l(1)8PP9<1> (germline clone) PMID:2499512
- bcd: bcd<NRE2> (dorsal closure stage) PMID:12015297; bcd<NRE1> (dorsal closure stage) PMID:12015297; bcd<6> (anterior, maternal effect); 2 more
- Blimp-1: Blimp-1<KG09531> PMID:26836303
- BigH1 (Histone H1 variant BigH1): BigH1<BBH> PMID:32710625; BigH1<HHH> PMID:32710625; BigH1<BHB> PMID:32710625; 1 more
- grk: grk<4> (ventral) PMID:3107840; grk<3> (ventral) PMID:3107840; grk<5> (ventral) PMID:3107840; 6 more
- spo: spo<1> (dorsal closure stage) PMID:10976044; spo<Z339> (dorsal closure stage) PMID:16949568; spo<unspecified> (dorsal closure stage) PMID:12676319
- trbl: trbl<EP1119> (gastrula stage) PMID:10850493
- dia (diaphanous): dia<5> (dorsal closure stage, germline clone) PMID:10751177; dia<5> (blastoderm stage, germline clone) PMID:15699213; dia<5> (embryonic cycle 11, maternal effect) PMID:10751177; 1 more
- ric8a (ric8a): ric8a<P587> (gastrula stage, germline clone) PMID:16228012
- prd: prd<unspecified> (embryonic stage 4) PMID:11748148
- sax: sax<2> (extended germ band stage, maternal effect) PMID:2492966; sax<1> (extended germ band stage, maternal effect) PMID:2492966
- gl(3R)60-38: gl(3R)60-38<3R-60-38> (germline clone, maternal effect, posterior) PMID:15166158; gl(3R)60-38<3R-60-38> (germline clone, maternal effect, posterior)
- Blm: Blm<unspecified> (embryonic stage 4, maternal effect) PMID:17507683
- msn: msn<172> (dorsal closure stage) PMID:16794032
- chem: chem<1> (dorsal closure stage) PMID:28305338
- Hira: Hira<185b> (embryonic stage 1) PMID:26151671
- Jra: Jra<IA109> (dorsal closure stage) PMID:12175486; Jra<IA109> (anterior, dorsal)
- gl(2R)62-37: gl(2R)62-37<2R-62-37> (germline clone, maternal effect, posterior); gl(2R)62-37<2R-62-37> (germline clone, maternal effect, posterior) PMID:15166158
- zip (zipper): zip<unspecified> (dorsal closure stage) PMID:10976044; zip<2> (dorsal closure stage) PMID:11784030; zip<unspecified> (anterior)
- l(3)95Ee: l(3)95Ee<2153>
- gsu: gsu<unspecified> (germline clone, maternal effect, pre-blastoderm stage) PMID:15166158
- tup: tup<1> (dorsal closure stage) PMID:8625823
- mat(2)cell-L: mat(2)cell-L<1> (embryonic stage 5) PMID:2492966
- X-157-3: X-157-3<X-157-3> (extended germ band stage, germline clone, maternal effect)
- mat(2)cell-B: mat(2)cell-B<1> (embryonic stage 5, maternal effect) PMID:2492966
- l(1)PB18: l(1)PB18<1> (dorsal closure stage, germline clone) PMID:2499512
- cnn: cnn<mfs1> (maternal effect) PMID:10357928; cnn<mfs7> (maternal effect) PMID:10357928; cnn<HK21> (maternal effect) PMID:10357928; 5 more
- Tl: Tl<3> PMID:10393112; Tl<10b> PMID:11684661
- Sos: Sos<2L-160-32> (germline clone, maternal effect); Sos<2L-374-8> (germline clone, maternal effect)
- fs(2)51Fb: fs(2)51Fb<QL46> (embryonic stage 5, maternal effect) PMID:2492966
- mat(2)cell-G: mat(2)cell-G<1> (embryonic stage 5, maternal effect) PMID:2492966
- CycE: CycE<hs.PO> PMID:8156587
- gd: gd<8> PMID:10660298; gd<4> (gastrula stage, maternal effect); gd<6> (gastrula stage, maternal effect); 6 more
- eor: eor<1> (germline clone) PMID:2499512
- mirr: mirr<hs.PM> PMID:10742112
- grh: grh<hs.PA> (dorsal closure stage, heat sensitive) PMID:8248145
- vas: vas<W660E> (maternal effect) PMID:27572922; vas<1> (maternal effect) PMID:27572922
- Incenp: Incenp<EP2340> (embryonic stage 5) PMID:12242236
- kay: kay<1> (dorsal) PMID:9405368; kay<2> (dorsal) PMID:9405368; kay<1> (dorsal closure stage) PMID:12049770; 3 more
- fand: fand<k04221> (dorsal closure stage) PMID:9927461; fand<H124> (dorsal closure stage) PMID:28087625; fand<P218> (dorsal closure stage) PMID:28087625
- mol (moladietz): mol<e02670> (germline clone) PMID:20567495
- Ggamma1: Gγ1<unspecified> (gastrula stage, germline clone) PMID:16228012
- stf: stf<EH572> (dorsal closure stage)
- orb: orb<mel> (posterior) PMID:12538512
- elyC: elyC<unspecified>
- squ: squ<HK35> (embryonic stage 5, maternal effect) PMID:2492966
- arm: arm<6> (dorsal closure stage) PMID:2261639; arm<4> (dorsal closure stage) PMID:9187151; arm<043A01> (maternal effect) PMID:25848770; 31 more
- scra: scra<5> (maternal effect) PMID:15930114; scra<6> (maternal effect) PMID:15930114; scra<4> (maternal effect) PMID:15930114; 9 more
- mh: mh<1> (embryonic cycle 1, maternal effect) PMID:11237467
- mars: mars<EP2477> PMID:18625841
- Shmt: Shmt<X238> PMID:28515048
- fs(1)A1459: fs(1)A1459<12-5087> (gastrula stage, maternal effect); fs(1)A1459<12-1444> (gastrula stage, maternal effect)
- Antp: Antp<unspecified> (dorsal closure stage) PMID:15823536
- Myb: Myb<1> PMID:8943042
- clos: clos<1> PMID:20457146
- Idh3b: Idh3b<3> (maternal effect) PMID:28104670
- fs(1)M3: fs(1)M3<1901> (posterior) PMID:10511556; fs(1)M3<1901> (anterior) PMID:10511556
- Vang: Vang<stbm-7-6> (maternal effect) PMID:14562058; Vang<stbm-15> (maternal effect) PMID:14562058; Vang<stbm-6> (maternal effect) PMID:14562058; 1 more
- Fs(3)Hub: Fs(3)Hub<4> (cleavage stage, maternal effect) PMID:2499514
- Mkp3: Mkp3<P1> (germline clone, maternal effect) PMID:14701731
- krk (krake): krk<2L-333-27> (germline clone, maternal effect, posterior)
- exu: exu<1> (posterior); exu<unspecified> (anterior)
- psq: psq<rum> (germline clone, maternal effect); psq<rum> (germline clone, maternal effect) PMID:15166158; psq<rum> (maternal effect) PMID:15166158
- por: por<PB16> PMID:8985181
- HP1e: HP1e<null> (embryonic stage 1, paternal effect) PMID:26151671; HP1e<GD13814> (embryonic stage 1, paternal effect) PMID:26151671
- pygo: pygo<F107> (rescuable maternal effect) PMID:12163411; pygo<F15> (maternal effect) PMID:12163411; pygo<F66> (maternal effect) PMID:12163411
- spd-2: spd-2<G20143> (maternal effect) PMID:17919907
- dpp: dpp<H47> (dorsal, posterior) PMID:9502724; dpp<hr4> PMID:27401231
- RasGAP1: RasGAP1<BQ> (gastrula stage) PMID:9716528; RasGAP1<BQ> (embryonic stage 5) PMID:9716528
- swa: swa<6> (embryonic stage 4) PMID:7507030; swa<3> (gastrula stage, maternal effect); swa<6> (embryonic stage 5) PMID:7507030; 10 more
- Raf: Raf<7> (posterior) PMID:9017398; Raf<11> (posterior) PMID:9017398; Raf<11> (gastrula stage) PMID:14602078; 14 more
- ecd (ecdysoneless): ecd<1> (dorsal closure stage) PMID:12958367; ecd<1> (blastoderm stage)
- dsh: dsh<3> (germline clone) PMID:2499512
- Nop60B: Nop60B<1> PMID:10087258
- cv-c: cv-c<7> (dorsal closure stage) PMID:15843408
- lark: lark<1> (germline clone) PMID:10570470
- mus304 (mutagen-sensitive 304): mus304<unspecified> (embryonic cycle 13) PMID:10733527
- sog: sog<3>; sog<supersog1.hs> (dorsal closure stage) PMID:12117808
- l(2)gl: l(2)gl<ts1> (extended germ band stage, maternal effect, heat sensitive) PMID:9022152; l(2)gl<ts3> (extended germ band stage, maternal effect, heat sensitive) PMID:9022152; l(2)gl<ts2> (extended germ band stage, maternal effect, heat sensitive) PMID:9022152

Phenotype: embryo
An organism that is undergoing embryogenesis (Campos-Ortega and Hartenstein, 1997). Embryogenesis begins with a fertilized egg, and finishes with hatching at the end of embryonic stage 17 (Campos-Ortega and Hartenstein, 1997).
Identifier: FBbt:00000052
Parent terms: is a organism
Child terms with annotated genes: cleavage stage embryo (15); ventral midline of embryo (21); cephalic furrow (23); embryonic tagma (473); parasegment (10); embryonic segment (201); developing embryonic structure (747); fertilized egg (6); pre-blastoderm embryo (13); blastoderm embryo (20); gastrula embryo (101); extended germ band embryo (296); dorsal closure embryo (268); late embryo (105); presumptive embryonic salivary gland (57)
